GO term: constitutive heterochromatin formation
Species: Schizosaccharomyces pombe
Database: Gene Ontology annotations
Description: The compaction of chromatin into heterochromatin, a conformation that is refractory to transcription and in that involves the methylation of histone H3K9. Constitutive heterochromatin cannot be converted back to euchromatin, the transcriptionally-active conformation.
Identifier: GO:0140719
Synonyms: constitutive heterochromatin assembly
Parent terms: is a heterochromatin formation
Child terms with annotated genes: DNA methylation-dependent constitutive heterochromatin formation (1); silent mating-type cassette heterochromatin formation (30); pericentric heterochromatin formation (43); subtelomeric heterochromatin formation (32); transposable element silencing by heterochromatin formation (1)
Aspect: biological process
Evidence codes: IMP mutant phenotype

Genes annotated directly (2):
- pob3 (histone H2A-H2B chaperone, FACT complex subunit Pob3): involved in, IMP PMID:34731638
- spt16 (histone H2A-H2B chaperone, FACT complex subunit Spt16): involved in, IMP PMID:34731638

Further genes annotated to more specific terms (57):
- rpb2 (DNA-directed RNA polymerase II subunit Rpb2)
- clr2 (SHREC complex subunit Clr2)
- prp39 (U1 snRNP-associated protein Prp39)
- seb1 (poly(A)site selection protein Seb1)
- sir2 (histone deacetylase, Sirtuin family, NAD-dependent Sir2)
- raf2 (CLRC ubiquitin ligase complex subunit Raf2)
- clr5 (silencing factor Clr5)
- clr1 (SHREC complex intermodule linker subunit Clr1)
- ago1 (argonaute)
- hrr1 (helicase Hrr1)
- cid12 (poly(A) polymerase Cid12)
- raf1 (CLRC ubiquitin ligase complex WD repeat subunit Raf1/Dos1)
- clr4 (histone lysine H3-K9 methyltransferase (Suv39) Clr4)
- hst4 (histone deacetylase, Sirtuin family, NAD-dependent Hst4)
- rdp1 (RNA-directed RNA polymerase (RDRC) Rdp1)
- stc1 (CLRC complex-Argonaute linker protein Stc1)
- mit1 (SHREC complex ATP-dependent chromatin remodeller Mit1)
- clr3 (class 2 histone deacetylase Clr3)
- ers1 (RNA-silencing factor Ers1)
- rad25 (14-3-3 protein Rad25)
- dcr1 (dicer)
- cwf10 (GTPase Cwf10)
- swd1 (Set1C complex subunit Swd1)
- dsh1 (protein dsh1)
- prp10 (U2 snRNP-associated protein SF3B1)
- php3 (CCAAT-binding factor complex subunit Php3)
- set1 (histone H3-K4 methyltransferase Set1)
- sgf73 (SAGA complex deubiquitinating submodule subunit Sgf73)
- swi6 (heterochromatin (HP1) family chromodomain protein Swi6)
- rbx1 (SCF ubiquitin ligase complex subunit Rbx1)
- cul4 (CLRC complex subunit, cullin 4)
- hst2 (histone deacetylase, Sirtuin family, NAD-dependent Hst2)
- pcr1 (DNA-binding transcription factor Pcr1)
- swd2 (Set1C complex subunit Swd2.1)
- chp2 (heterochromatin (HP1) family chromodomain protein Chp2)
- spf1 (Set1C PHD finger subunit Spf1)
- atf1 (Atf-CREB family transcription factor Atf1)
- rik1 (CLRC ubiquitin ligase complex WD repeat protein Rik1)
- tas3 (RITS complex subunit 3)
- hht3 (histone H3 h3.3)
- chp1 (heterochromatin (HP1) family chromodomain protein Chp1)
- lsd2 (histone demethylase SWIRM2)
- lsd1 (histone demethylase SWIRM1)
- arb2 (argonaute binding protein 2)
- sdc1 (Set1C complex and Lid2 complex subunit, Dpy-30 domain Sdc1)
- ash2 (Set1C complex and Lid2 complex subunit Ash2-trithorax family)
- hht2 (histone H3 h3.2)
- pst1 (Clr6 I prime and Rpd3L histone deacetylase complex subunit Pst1)
- arb1 (argonaute inhibitor protein 1)
- shg1 (Set1C complex subunit Shg1)
- php5 (CCAAT-binding factor complex histone fold subunit Php5)
- hht1 (histone H3 h3.1)
- swd3 (Set1C complex WD repeat protein Swd3)
- hat1 (histone acetyltransferase Hat1)
- SPOM_SPAC4H3.06 (uncharacterized protein)
- iss1 (fip1-like pre-mRNA polyadenylation factor)
- rsc7 (RSC complex subunit Rsc7)
